# positive regulation of high-density lipoprotein particle assembly

Organism: Macaca mulatta
Source: Gene Ontology annotations
Aspect: biological process
Evidence codes: IEA electronic annotation

Any process that increases the frequency, rate, or extent of high-density lipoprotein particle assembly. High-density lipoprotein particle assembly is the aggregation and arrangement of proteins and lipids to form a high-density lipoprotein particle.

Genes annotated directly (1):
- ABCA1 (ATP binding cassette subfamily A member 1): involved in, IEA

Identifier: GO:0090108
Parent terms: is a positive regulation of protein-containing complex assembly; is a positive regulation of multicellular organismal process; is a regulation of high-density lipoprotein particle assembly
Regulates: positively regulates high-density lipoprotein particle assembly
